Gene class: Skin - Macrophages (cell type enriched in tissue)
Species: Homo sapiens
Database: Human Protein Atlas

Genes (62):
ADCY3, ADGRG3, ADORA3, ASB1, ATOH8, C1QB, C1QC, C3AR1, C5AR2, CD163, CEACAM4, CLEC4E, CRISPLD2, DKK1, EBI3, FAM107A, FCGR3A, FPR1, GALNT15, GLRX, GLUL, HCLS1, HK3, IL17RA, KLF15,
KLHL36, LAMB1, LRRC25, MAP1LC3C, MARCO, MEFV, MID1IP1, MON1B, MRC1, MS4A4A, MT1M, NLRP6, NNMT, PHC2, PNMT, PSKH1, PTX3, RNASE6, RPS6KA2, SAMHD1, SERPINF2, SIGLEC9, SIRPB2, SLA, SLC11A1,
SLC35C1, SNX8, STC2, SULT1B1, TBC1D13, TMEM236, TMIGD3, UNC119B, VSIG4, ZC3HAV1, ZHX3, ZNF740
